GOCC_CONDENSED_CHROMOSOME_CENTROMERIC_REGION
Homo sapiens, MSigDB 2026.2.Hs, GO cellular component

condensed chromosome, centromeric region

Exact source: GO:0000779

Members (175):
ACTB, ACTL6A, ACTL6B, AHCTF1, ANAPC16, APC, ARID2, ATRX, AURKA, AURKB, AURKC, BIRC5, BOD1, BRD7, BUB1, BUB1B, BUB3, CBX3, CBX5, CCNB1, CDC20, CDT1, CEBPB, CENPA, CENPB,
CENPC, CENPE, CENPF, CENPH, CENPI, CENPK, CENPL, CENPM, CENPN, CENPO, CENPP, CENPQ, CENPS, CENPT, CENPU, CENPV, CENPW, CENPX, CHAMP1, CHMP1A, CHMP1B, CHMP2A, CHMP2B, CHMP3, CHMP4A,
CHMP4B, CHMP4BP1, CHMP4C, CHMP5, CHMP6, CHMP7, CKAP5, CLASP1, CLASP2, CLIP1, DCTN1, DCTN2, DCTN4, DSN1, DYNC1I1, DYNC1LI1, DYNC1LI2, DYNLL1, DYNLT3, FBXO28, FBXW11, FIRRM, GPATCH11, GTF2B, H3-3A,
H3-3B, H3-5, H3-7, H3Y1, H3Y2, HJURP, HNRNPU, HSF1, INCENP, ITGB3BP, KAT2B, KAT5, KAT8, KIF18A, KIF22, KIF2C, KMT5C, KNL1, KNSTRN, KNTC1, LRWD1, MAD1L1, MAD2L1, MEAF6, MEIKIN,
MIS12, MTBP, MTCL1, NCAPD2, NCAPD3, NCAPG, NDC80, NDE1, NDEL1, NEK2, NSL1, NUF2, NUP107, NUP133, NUP160, NUP37, NUP43, NUP85, NUP98, ORC2, PAFAH1B1, PBRM1, PHF10, PHF2, PINX1,
PLK1, PLK2, PLK3, PLK5, PMF1, PPP1R12A, PRP4K, PSEN1, PSEN2, RANGAP1, RASSF2, REC8, SEC13, SEH1L, SGO1, SGO2, SIN3A, SKA1, SKA2, SKA3, SMARCA4, SMARCB1, SMARCC1, SMARCC2, SMARCD1,
SMARCD2, SMARCE1, SMC1A, SPAG5, SPC24, SPC25, SPDL1, SPOUT1, SS18L1, SUGT1, SUMO3, SYCP2, SYCP2L, TEX14, TP53BP1, TPR, TRAPPC12, TTK, WAPL, XPO1, ZNF207, ZNF276, ZW10, ZWILCH, ZWINT
